Relations of Homo sapiens MYO6 in curated interaction databases, through Pathway Commons

MYO6 interacts with ABCE1 (BioGRID) [PMID 25659154]; ACE2 (BioGRID) [PMID 36057605]; ACTA1 (HPRD) [PMID 9852149]; ACTB (IntAct/BioGRID) [PMID 26496610, 29293066]; ACTBL2 (IntAct/BioGRID) [PMID 28514442, 33961781]; ACTC1 (BioGRID) [PMID 30890647]; ACTR2 (IntAct/BioGRID) [PMID 26496610]; AHCY (IntAct/BioGRID) [PMID 28877994, 29467281]; AKAP11 (IntAct/BioGRID) [PMID 29467281]; ALK (BioGRID) [PMID 16105984]; ANKRD28 (IntAct/BioGRID) [PMID 29467281]; ANKRD40 (IntAct/BioGRID) [PMID 29467281]; ANKRD50 (BioGRID) [PMID 35831314]; ANLN (IntAct/BioGRID) [PMID 26496610, 31586073]; AP2A1 (BioGRID) [PMID 11447109, 26950368]; AP2A2 (IntAct/BioGRID) [PMID 26950368, 29467281]; AP2B1 (IntAct/BioGRID) [PMID 11967127, 26950368]; AP2M1 (BioGRID) [PMID 26950368]; AP2S1 (IntAct/BioGRID) [PMID 29467281]; APC (IntAct/BioGRID) [PMID 20936779]; APEX1 (BioGRID) [PMID 28986522]; APPL1 (IntAct/BioGRID) [PMID 29467281]; APPL2 (IntAct/BioGRID) [PMID 29467281, 35271311]; AR (BioGRID) [PMID 32814769]; ARF6 (BioGRID) [PMID 35844135].
MYO6 interacts with ARHGEF12 (IntAct/BioGRID) [PMID 26950368, 28514442, 29467281, 33961781, 35271311]; ARL13B (BioGRID) [PMID 35844135]; ARL14 (BioGRID) [PMID 35844135]; ARL16 (BioGRID) [PMID 35844135]; ARL8A (BioGRID) [PMID 35271311, 35844135]; ARL8B (BioGRID) [PMID 35844135]; ATXN2L (BioGRID) [PMID 35831314]; B3GAT1 (BioGRID) [PMID 34079125]; BAP1 (BioGRID) [PMID 35446349]; BCAR1 (IntAct) [PMID 28007913]; BMI1 (IntAct) [PMID 34316702]; BMP2K (IntAct/BioGRID) [PMID 29467281]; BNIP2 (IntAct/BioGRID) [PMID 29467281]; BTF3 (BioGRID) [PMID 33644029]; C10orf88 (IntAct/BioGRID) [PMID 29467281]; C9orf78 (BioGRID) [PMID 35241646]; CALCOCO2 (BioGRID) [PMID 17635994, 26451915, 26971995, 31371777, 31744880]; CALM1 (BioGRID/HPRD) [PMID 16169070, 35271311]; CALM2 (IntAct/BioGRID/HPRD) [PMID 16169070, 35271311]; CALM3 (BioGRID/HPRD) [PMID 16169070, 35271311]; CANX (IntAct/BioGRID) [PMID 29568061]; CAPZA1 (BioGRID) [PMID 9852149]; CAPZA2 (IntAct/BioGRID) [PMID 26496610]; CAPZB (BioGRID) [PMID 35271311]; CARD10 (IntAct/BioGRID) [PMID 29467281].
MYO6 interacts with CAV1 (BioGRID) [PMID 34079125]; CCNF (BioGRID) [PMID 33729478]; CCSER2 (IntAct/BioGRID) [PMID 29467281]; CD2AP (BioGRID) [PMID 35831314]; CDC42 (IntAct/BioGRID) [PMID 20936779, 31871319]; CDH1 (BioGRID) [PMID 23007415, 25468996]; CDK2 (IntAct/BioGRID) [PMID 26496610]; CEP131 (IntAct/BioGRID) [PMID 29467281]; CEP192 (IntAct/BioGRID) [PMID 29467281]; CEP63 (IntAct) [PMID 35709258]; CFTR (IntAct/BioGRID) [PMID 20351096, 26618866, 29924966, 36012204]; CHEK2 (IntAct/BioGRID) [PMID 34591612]; CIT (BioGRID) [PMID 31586073]; CLCN7 (IntAct/BioGRID) [PMID 29467281]; CLEC4D (BioGRID) [PMID 34709727]; CLEC4E (BioGRID) [PMID 34709727]; CLINT1 (BioGRID) [PMID 26950368]; CLTA (BioGRID) [PMID 31672988]; CLTB (IntAct/BioGRID) [PMID 26496610, 31672988]; CLTC (IntAct/BioGRID) [PMID 11447109, 26496610, 26950368, 31672988]; COPB2 (BioGRID) [PMID 26950368]; COPS5 (BioGRID) [PMID 31950832]; COX15 (IntAct/BioGRID) [PMID 29128334]; CPSF1 (IntAct/BioGRID) [PMID 29467281]; CSAG1 (IntAct) [PMID 32761762].
MYO6 interacts with CSTF3 (IntAct/BioGRID) [PMID 30021884]; CTBP1 (IntAct) [PMID 31041561]; CTSB (BioGRID) [PMID 34709727]; CTSL (BioGRID) [PMID 34709727]; CTSS (BioGRID) [PMID 34709727]; CTTN (IntAct/BioGRID) [PMID 28877994, 35271311]; CUEDC1 (IntAct/BioGRID) [PMID 28514442, 29467281, 33961781]; CUL3 (BioGRID) [PMID 35563538]; CYLD (IntAct/BioGRID) [PMID 19615732]; DAB1 (BioGRID) [PMID 11967127]; DAB2 (IntAct/BioGRID/HPRD) [PMID 11906161, 11967127, 15837803, 17187061, 18429820, 19805065 and 6 more]; DAPK1 (IntAct/BioGRID) [PMID 32707033]; DBN1 (IntAct/BioGRID) [PMID 26496610]; DBT (IntAct/BioGRID) [PMID 29467281]; DCAF1 (BioGRID) [PMID 26950368]; DCTN1 (BioGRID) [PMID 26950368]; DCTN2 (BioGRID) [PMID 26950368]; DDB1 (BioGRID) [PMID 26950368]; DDX20 (BioGRID) [PMID 24981860]; DDX39B (BioGRID) [PMID 27684187]; DIABLO (BioGRID) [PMID 32877691]; DLG1 (HPRD) [PMID 12050163]; DLST (IntAct/BioGRID) [PMID 29128334]; DNAJB6 (IntAct/BioGRID) [PMID 29467281]; DNAJC2 (BioGRID) [PMID 26344197].
MYO6 interacts with DNAJC5 (BioGRID) [PMID 33957083]; DOCK7 (IntAct/BioGRID) [PMID 26950368, 27018747, 29467281, 35271311]; DOCK8 (IntAct/BioGRID) [PMID 29467281]; DPP4 (BioGRID) [PMID 34709727]; DPP9 (BioGRID) [PMID 26344197]; DZIP3 (BioGRID) [PMID 32460013]; E2F3 (IntAct) [PMID 22157815]; EGLN3 (BioGRID) [PMID 26972000]; ELF3 (IntAct/BioGRID) [PMID 35140242]; ENO1 (BioGRID) [PMID 22658674]; ENTREP1 (IntAct) [PMID 34927784]; EPHA10 (IntAct/BioGRID) [PMID 35384245]; EPHA5 (IntAct/BioGRID) [PMID 35384245]; EPN2 (IntAct/BioGRID) [PMID 29467281]; EPRS1 (BioGRID) [PMID 26950368]; EPS15 (IntAct/BioGRID) [PMID 26950368, 29467281]; EPS15L1 (IntAct/BioGRID) [PMID 29467281]; ERC1 (IntAct/BioGRID) [PMID 29467281]; ESR1 (IntAct/BioGRID) [PMID 21182205, 34591612]; ESR2 (IntAct/BioGRID) [PMID 21951318]; EVL (BioGRID) [PMID 35831314]; EZR (IntAct/BioGRID) [PMID 29568061]; FAM120C (IntAct/BioGRID) [PMID 29467281]; FAM13A (BioGRID) [PMID 35271311]; FAM171A1 (IntAct/BioGRID) [PMID 29467281].
MYO6 interacts with FBP1 (BioGRID) [PMID 32041737]; FBXO25 (BioGRID) [PMID 20473970]; FBXO30 (IntAct/BioGRID) [PMID 28514442, 33961781]; FBXO34 (IntAct/BioGRID) [PMID 28514442, 33961781]; FBXO6 (BioGRID) [PMID 22268729]; FCHO2 (IntAct/BioGRID) [PMID 29467281]; FGD5 (BioGRID) [PMID 33762435]; FGFR3 (IntAct/BioGRID) [PMID 35384245]; FGFR4 (IntAct/BioGRID) [PMID 35384245]; FHIP1A (IntAct/BioGRID) [PMID 29467281]; FLNA (IntAct/BioGRID) [PMID 26496610]; FLOT2 (IntAct/BioGRID) [PMID 29467281]; FMNL3 (IntAct/BioGRID) [PMID 29467281]; FOS (IntAct/BioGRID) [PMID 35140242]; FOXL1 (IntAct/BioGRID) [PMID 35140242]; FTSJ3 (IntAct/BioGRID) [PMID 29467281]; FURIN (BioGRID) [PMID 34709727]; G3BP1 (BioGRID) [PMID 26777405]; G6PD (BioGRID) [PMID 26344197]; GAK (IntAct/BioGRID) [PMID 26496610]; GEMIN2 (BioGRID) [PMID 24981860]; GEMIN4 (BioGRID) [PMID 24981860]; GEMIN6 (BioGRID) [PMID 24981860]; GEMIN8 (BioGRID) [PMID 24981860]; GGA3 (IntAct/BioGRID) [PMID 29467281].
MYO6 interacts with GGH (BioGRID) [PMID 35831314]; GIPC1 (IntAct/DIP/BioGRID/HPRD) [PMID 12857860, 16908842, 17353931, 19855435, 26971995, 29467281 and 1 more]; GJA1 (BioGRID) [PMID 34079125]; GJD3 (BioGRID) [PMID 34079125]; GNL2 (IntAct/BioGRID) [PMID 29467281]; GRB2 (IntAct) [PMID 12577067]; GSN (IntAct/BioGRID) [PMID 28514442]; GTPBP4 (BioGRID) [PMID 26950368]; GTSE1 (IntAct/BioGRID) [PMID 26496610]; GULP1 (IntAct/BioGRID) [PMID 29467281]; H2BC9 (IntAct/BioGRID) [PMID 30021884]; HCFC1 (BioGRID) [PMID 35831314]; HDAC6 (BioGRID) [PMID 35676659]; HNRNPA1 (BioGRID) [PMID 35831314]; HNRNPA3 (IntAct/BioGRID) [PMID 29467281]; HNRNPC (IntAct/BioGRID) [PMID 29467281]; HNRNPK (IntAct) [PMID 29293066]; HNRNPL (BioGRID) [PMID 28611215]; HOOK3 (IntAct/BioGRID) [PMID 29467281]; HSD17B10 (IntAct/BioGRID) [PMID 29128334]; HSPA5 (BioGRID) [PMID 36042349]; IFITM1 (BioGRID) [PMID 34709727]; IFITM3 (BioGRID) [PMID 34709727]; IKBKE (IntAct) [PMID 14743216]; IKBKG (IntAct) [PMID 14743216].
MYO6 interacts with INS (BioGRID) [PMID 32457219]; IPO8 (IntAct/BioGRID) [PMID 29467281]; IRF8 (IntAct/BioGRID) [PMID 35140242]; ISG15 (BioGRID) [PMID 33024031]; ITSN1 (IntAct/BioGRID) [PMID 29467281]; ITSN2 (IntAct/BioGRID) [PMID 29467281]; JUN (IntAct) [PMID 25609649]; JUP (BioGRID) [PMID 27684187]; KANK1 (IntAct/BioGRID) [PMID 29467281]; KBTBD4 (BioGRID) [PMID 33417871]; KCNJ2 (IntAct) [PMID 32541000]; KCNK3 (IntAct) [PMID 36012204]; KIAA0753 (IntAct/BioGRID) [PMID 29467281]; KIF14 (BioGRID) [PMID 31586073]; KIF20A (BioGRID) [PMID 31586073]; KIRREL1 (IntAct/BioGRID) [PMID 29467281]; KRI1 (IntAct/BioGRID) [PMID 29467281]; LAMP2 (BioGRID) [PMID 34079125]; LAMTOR1 (BioGRID) [PMID 34079125]; LARS1 (BioGRID) [PMID 27684187]; LCK (BioGRID) [PMID 34079125]; LIF (IntAct) [PMID 29293066]; LMBR1L (BioGRID) [PMID 31073040]; LMTK2 (IntAct/BioGRID) [PMID 18029400, 18429820, 19855435, 29467281]; LNPEP (IntAct/BioGRID) [PMID 29467281].
MYO6 interacts with LRCH1 (IntAct/BioGRID) [PMID 29467281, 35271311]; LRCH2 (IntAct/BioGRID) [PMID 29467281]; LRCH3 (IntAct/BioGRID) [PMID 29467281, 35271311]; LRCH4 (IntAct/BioGRID) [PMID 29467281]; LRRC31 (BioGRID) [PMID 33005030]; LRRC49 (IntAct/BioGRID) [PMID 29467281]; LRRK2 (IntAct) [PMID 31046837]; LTK (IntAct/BioGRID) [PMID 35384245]; LTV1 (IntAct/BioGRID) [PMID 29467281]; LYN (BioGRID) [PMID 34079125]; LZTS2 (IntAct/BioGRID) [PMID 29467281]; MAGI1 (IntAct/BioGRID) [PMID 29467281]; MAP3K3 (IntAct) [PMID 14743216]; MAPT (IntAct) [PMID 35063084]; MKRN2 (BioGRID) [PMID 32460013]; MOB4 (BioGRID) [PMID 37536630]; MOV10 (BioGRID) [PMID 22658674]; MTCL1 (IntAct/BioGRID) [PMID 29467281]; MYC (BioGRID) [PMID 29467282, 35013218]; MYH9 (IntAct/BioGRID) [PMID 26496610]; MYL12B (BioGRID) [PMID 33961781]; MYL6B (BioGRID) [PMID 35271311]; MYO18A (IntAct/BioGRID) [PMID 26496610]; MYO19 (IntAct/BioGRID) [PMID 26496610]; MYO1C (BioGRID) [PMID 35831314].
MYO6 interacts with MYO5C (IntAct/BioGRID) [PMID 26496610]; NAA40 (BioGRID) [PMID 33916271]; NAPA (IntAct) [PMID 28877994]; NAPG (IntAct) [PMID 28877994]; NEK4 (IntAct/BioGRID) [PMID 25798074]; NHLRC2 (BioGRID) [PMID 26344197]; NOL8 (IntAct/BioGRID) [PMID 29467281]; NR3C1 (BioGRID) [PMID 31182584]; NSFL1C (IntAct/BioGRID) [PMID 29467281]; NTRK1 (BioGRID) [PMID 25921289]; NTRK2 (IntAct/BioGRID) [PMID 35384245]; NTRK3 (IntAct/BioGRID) [PMID 35384245]; NUPR1 (BioGRID) [PMID 32780723]; NXF1 (BioGRID) [PMID 22658674]; OFD1 (IntAct/BioGRID) [PMID 29467281]; OPTN (BioGRID) [PMID 15837803, 19805065, 20161783, 26451915, 26971995, 31371777]; P4HB (IntAct/BioGRID) [PMID 29467281]; PAK1 (BioGRID) [PMID 9852149]; PAK2 (BioGRID) [PMID 26344197]; PAK3 (HPRD) [PMID 11517222]; PAN2 (BioGRID) [PMID 23398456]; PARP4 (IntAct/BioGRID) [PMID 29467281]; PAX7 (IntAct/BioGRID) [PMID 35140242]; PCBP1 (BioGRID) [PMID 35102251]; PCGF3 (BioGRID) [PMID 33961781].
MYO6 interacts with PCM1 (IntAct/BioGRID) [PMID 29467281]; PDGFRA (IntAct/BioGRID) [PMID 35384245]; PDHA1 (IntAct/BioGRID) [PMID 29128334]; PFN2 (BioGRID) [PMID 24981860]; PHGDH (IntAct) [PMID 28877994]; PHLDB2 (IntAct/BioGRID) [PMID 29467281]; PICALM (IntAct/BioGRID) [PMID 26496610, 26950368, 29467281]; PIK3C2A (BioGRID) [PMID 26950368]; PIK3CA (IntAct) [PMID 34591642]; PINK1 (BioGRID) [PMID 31300519]; PKP2 (IntAct/BioGRID) [PMID 29467281]; PLEKHA4 (BioGRID) [PMID 31091453]; PLEKHA7 (IntAct) [PMID 28877994]; PLGRKT (IntAct) [PMID 29568061]; PML (BioGRID) [PMID 34795231]; POLR2A (BioGRID) [PMID 16949370]; POTEI (IntAct/BioGRID) [PMID 28514442, 33961781]; PPP1CB (IntAct/BioGRID) [PMID 26496610]; PPP1CC (BioGRID) [PMID 30344098]; PPP1R3C (IntAct/BioGRID) [PMID 28330616]; PPP1R9A (IntAct/BioGRID) [PMID 28514442, 33961781]; PPP6R1 (IntAct/BioGRID) [PMID 29467281]; PRKAB2 (IntAct) [PMID 24625528]; PRKN (BioGRID) [PMID 23503661, 29398621, 35256949]; PRMT2 (IntAct) [PMID 35914814].
MYO6 interacts with PSMA1 (IntAct/BioGRID) [PMID 29568061]; PTPN11 (IntAct) [PMID 35384245]; PTRH2 (BioGRID) [PMID 29568061]; RAB5A (BioGRID) [PMID 34079125]; RAB9A (BioGRID) [PMID 34079125]; RAC1 (BioGRID) [PMID 31871319]; RAC2 (BioGRID) [PMID 31871319]; RAD23A (BioGRID) [PMID 26344197]; RAD23B (BioGRID) [PMID 26344197]; RAF1 (BioGRID) [PMID 36244648]; RBMX (IntAct/BioGRID) [PMID 29467281]; RECQL4 (BioGRID) [PMID 29229926]; REPS1 (IntAct/BioGRID) [PMID 28514442, 33961781]; REPS2 (BioGRID) [PMID 26950368]; RET (BioGRID) [PMID 29467281]; RFFL (BioGRID) [PMID 30659120]; RHOA (BioGRID) [PMID 31871319]; RHOB (BioGRID) [PMID 31871319, 34079125]; RHOBTB1 (BioGRID) [PMID 31871319]; RHOBTB2 (BioGRID) [PMID 31871319]; RHOD (BioGRID) [PMID 31871319]; RHOF (BioGRID) [PMID 31871319]; RHOH (BioGRID) [PMID 31871319]; RHOU (BioGRID) [PMID 31871319]; RHOV (BioGRID) [PMID 31871319].
MYO6 interacts with RIPK3 (IntAct) [PMID 14743216]; RMND5A (BioGRID) [PMID 29911972]; RND2 (BioGRID) [PMID 31871319]; RND3 (BioGRID) [PMID 31871319]; RNF11 (IntAct/BioGRID/HPRD) [PMID 15231748]; RNF126 (BioGRID) [PMID 26508657]; RNF38 (BioGRID) [PMID 35568845]; RNF43 (BioGRID) [PMID 34702444]; RPAP2 (BioGRID) [PMID 35831314]; RPL36 (IntAct) [PMID 29293066]; RPL7A (IntAct) [PMID 29293066]; RPN1 (IntAct) [PMID 28877994]; RPRD1A (BioGRID) [PMID 35831314]; RPRD1B (IntAct/BioGRID) [PMID 28877994, 35831314]; RPRD2 (BioGRID) [PMID 35831314]; RPS27A (BioGRID) [PMID 35271311]; RPS3A (IntAct) [PMID 29293066]; RPS4X (IntAct) [PMID 29293066]; RPS6 (IntAct) [PMID 29293066]; RPSA (IntAct) [PMID 28877994]; RRBP1 (IntAct) [PMID 28877994]; RSPRY1 (IntAct) [PMID 28877994]; SAFB (IntAct) [PMID 28877994]; SDC4 (IntAct) [PMID 28877994]; SEC13 (IntAct) [PMID 28877994].
MYO6 interacts with SEC16A (IntAct/BioGRID) [PMID 26950368, 29467281]; SEC23A (IntAct) [PMID 28877994]; SEC23B (IntAct) [PMID 28877994]; SEC24C (IntAct) [PMID 28877994]; SEH1L (IntAct) [PMID 28877994]; SEMA4C (IntAct/BioGRID) [PMID 29467281]; SEMA7A (IntAct) [PMID 28877994]; SEPHS1 (IntAct) [PMID 28877994]; SEPTIN2 (IntAct) [PMID 28877994]; SEPTIN7 (IntAct) [PMID 28877994]; SEPTIN9 (BioGRID) [PMID 30975701]; SERPINH1 (IntAct) [PMID 28877994]; SET (IntAct) [PMID 28877994]; SETD1A (IntAct) [PMID 28877994]; SF1 (IntAct) [PMID 28877994]; SFPQ (IntAct) [PMID 28877994]; SGF29 (IntAct) [PMID 28877994]; SGTA (IntAct) [PMID 28877994]; SH2D3C (IntAct/BioGRID) [PMID 31980649]; SH3BGRL (IntAct/BioGRID) [PMID 31980649]; SH3BP4 (IntAct/BioGRID) [PMID 29467281]; SH3GL1 (IntAct) [PMID 28877994]; SH3KBP1 (IntAct) [PMID 28877994]; SHKBP1 (IntAct) [PMID 28877994]; SHROOM3 (IntAct/BioGRID) [PMID 29467281].
MYO6 interacts with SIPA1L1 (IntAct/BioGRID) [PMID 29467281]; SIPA1L3 (IntAct/BioGRID) [PMID 28877994, 29467281]; SLBP (IntAct) [PMID 28877994]; SLC2A1 (IntAct/BioGRID) [PMID 30021884]; SMN1 (IntAct/BioGRID) [PMID 24981860, 28877994]; SMN2 (IntAct/BioGRID) [PMID 24981860, 28877994]; SMTN (IntAct) [PMID 28877994]; SNAI1 (BioGRID) [PMID 29331416]; SNRNP70 (IntAct/BioGRID) [PMID 24981860, 28877994]; SNRPE (BioGRID) [PMID 24981860]; SNRPF (BioGRID) [PMID 24981860]; SNW1 (IntAct) [PMID 28877994]; SNX9 (IntAct) [PMID 28877994]; SORBS1 (IntAct) [PMID 28877994]; SORBS2 (IntAct) [PMID 28877994]; SP1 (BioGRID) [PMID 22266860]; SPINT1 (IntAct) [PMID 28877994]; SPTAN1 (IntAct) [PMID 28877994]; SPTBN1 (IntAct) [PMID 28877994]; SQSTM1 (IntAct/BioGRID) [PMID 28877994, 29467281]; SRC (IntAct) [PMID 28877994]; SRRM2 (IntAct/BioGRID) [PMID 28877994, 29467281]; SRRT (IntAct) [PMID 28877994]; SRSF10 (BioGRID) [PMID 34316707]; SSR1 (IntAct) [PMID 28877994].
MYO6 interacts with STAT1 (IntAct/BioGRID) [PMID 35140242]; STAU1 (BioGRID) [PMID 30948266, 36232890]; STING1 (IntAct) [PMID 29251827]; STOML2 (IntAct) [PMID 28877994]; STON2 (IntAct) [PMID 28877994]; STRAP (BioGRID) [PMID 24981860]; STRN3 (IntAct/BioGRID) [PMID 29467281]; STX6 (BioGRID) [PMID 34079125]; STX7 (BioGRID) [PMID 34079125]; SURF6 (IntAct/BioGRID) [PMID 29467281]; SYNJ1 (IntAct/BioGRID) [PMID 29467281]; SYNPO (IntAct/BioGRID) [PMID 26496610]; SYNRG (IntAct/BioGRID) [PMID 29467281]; TAF6 (BioGRID) [PMID 35831314]; TAX1BP1 (BioGRID) [PMID 17635994, 26451915, 26971995, 29940186, 31371777]; TFCP2 (BioGRID) [PMID 31501420]; TFRC (BioGRID) [PMID 34709727]; TIPARP (BioGRID) [PMID 35439318]; TMOD2 (IntAct/BioGRID) [PMID 28514442, 33961781]; TMPO (BioGRID) [PMID 28902428]; TMPRSS11B (BioGRID) [PMID 34709727]; TMPRSS2 (BioGRID) [PMID 34709727]; TNF (BioGRID) [PMID 27545878]; TNFRSF1A (IntAct) [PMID 14743216]; TNFRSF1B (IntAct) [PMID 14743216].
MYO6 interacts with TOLLIP (IntAct/BioGRID) [PMID 29467281, 35271311]; TOM1 (IntAct/DIP/BioGRID) [PMID 23023224, 29467281, 31371777, 35271311]; TOM1L2 (IntAct/DIP/BioGRID) [PMID 23023224, 29467281, 35271311]; TOMM70 (IntAct) [PMID 32838362]; TOP2A (IntAct/BioGRID) [PMID 29467281]; TOP3B (BioGRID) [PMID 34709727]; TP53 (BioGRID) [PMID 25144556]; TPGS1 (IntAct/BioGRID) [PMID 29467281]; TRA2B (IntAct/BioGRID) [PMID 29467281]; TRIM28 (BioGRID) [PMID 29955894]; TRIM31 (BioGRID) [PMID 34650049]; TRIM37 (BioGRID) [PMID 33194618]; TRIM67 (BioGRID) [PMID 36215168]; TRIML2 (IntAct/BioGRID) [PMID 29467281]; TUFM (BioGRID) [PMID 35831314]; TXNL1 (IntAct/BioGRID) [PMID 29467281]; UBB (IntAct) [PMID 16499958]; UBC (IntAct/BioGRID) [PMID 16196087, 17550899, 26496610, 26971995, 28190767, 29398621 and 1 more]; UBE2O (BioGRID) [PMID 36273042]; UBXN1 (BioGRID) [PMID 26389662]; UFL1 (BioGRID) [PMID 32807901]; USP11 (IntAct/BioGRID) [PMID 19615732, 33567341]; USP14 (BioGRID) [PMID 30425250]; USP25 (IntAct/BioGRID) [PMID 19615732, 28619731]; VANGL1 (IntAct/BioGRID) [PMID 29467281].
MYO6 interacts with VCP (IntAct/BioGRID) [PMID 29467281]; VIRMA (BioGRID) [PMID 29507755]; WBP2 (BioGRID) [PMID 27578003]; WDR33 (IntAct/BioGRID) [PMID 29467281]; WRNIP1 (IntAct/BioGRID) [PMID 29467281]; YAP1 (BioGRID) [PMID 31501420]; YEATS2 (IntAct/BioGRID) [PMID 29467281]; YTHDC2 (BioGRID) [PMID 26950368]; ZBTB18 (IntAct) [PMID 35800763]; ZDHHC5 (IntAct/BioGRID) [PMID 29467281, 31402609]; ZFYVE16 (IntAct/BioGRID) [PMID 29467281]; ZFYVE9 (IntAct/BioGRID) [PMID 29467281]; ZIC3 (IntAct/BioGRID) [PMID 35140242]; ZNF24 (IntAct/BioGRID) [PMID 29467281]; ZNF638 (IntAct/BioGRID) [PMID 29467281]; ZRANB1 (BioGRID) [PMID 33853758, 35944360].
MYO6 is in a complex with ARHGEF12 (IntAct) [PMID 14681455, 29467281]; DOCK7 (IntAct) [PMID 14681455, 29467281]; GIPC1 (IntAct) [PMID 14681455, 29467281]; LRCH3 (IntAct) [PMID 14681455, 29467281]; SH3BP4 (IntAct) [PMID 14681455, 29467281].